Gene set: NOP4
Species: Saccharomyces cerevisiae
Database: YeastEnrichr library PPI Hubs BioGRID 2018
Set type: interaction partners of the named gene

Genes (96):
NOP58, NSA2, RPL18A, MAK5, TOM1, RPF2, ULP2, NOC2, PAB1, RRP14, NOP12, CRM1, NOP16, RPL25, TMA16, UBP3, SSF1, DBP9, NOP4, BRX1, RPL3, ESA1, REA1, NOP13, CKA1,
NMD2, URB1, LOC1, YTM1, EBP2, DBP10, RPL16A, APM1, BCK1, RPL6B, RRP1, HAS1, UTP20, NOP9, NOP2, PUF3, RPL5, KNS1, DSN1, GIS2, VAM6, ORC1, RPA135, UTP10, SPB4,
RPL4A, RIX1, CBF5, NOP15, RRP12, PDE2, PRP43, DRS1, BRE5, RRP5, NUG1, RPC82, KRE33, NOG1, SSA1, NOC4, RPL2A, RPL7B, NOP56, UBC9, MAG2, ERB1, RPL27A, RDN58-2, HTA1,
MMS22, PAT1, NOP7, ARC40, XRN1, UBP10, PUF6, NSR1, RLP7, BUL2, SBP1, CIC1, OSH3, RDN25-2, ESP1, MAK21, GAR1, CGR1, RDN25-1, RDN58-1, RPL8B
